cytoplasm protein quality control by the ubiquitin-proteasome system (GO:0071629)
Homo sapiens, miEAA, GO Annotations indirect mature

microRNAs (40):
- hsa-miR-1294
- hsa-miR-1303
- hsa-miR-3124-3p
- hsa-miR-3136-3p
- hsa-miR-3144-5p
- hsa-miR-3191-3p
- hsa-miR-3619-3p
- hsa-miR-3692-3p
- hsa-miR-377-5p
- hsa-miR-4297
- hsa-miR-4505
- hsa-miR-4524b-3p
- hsa-miR-4652-5p
- hsa-miR-4667-5p
- hsa-miR-4700-5p
- hsa-miR-4710
- hsa-miR-4731-5p
- hsa-miR-485-5p
- hsa-miR-5581-5p
- hsa-miR-5787
- hsa-miR-591
- hsa-miR-6086
- hsa-miR-655-5p
- hsa-miR-663b
- hsa-miR-6734-3p
- hsa-miR-6777-5p
- hsa-miR-6786-3p
- hsa-miR-6804-5p
- hsa-miR-6810-5p
- hsa-miR-6825-5p
- hsa-miR-6847-5p
- hsa-miR-6866-5p
- hsa-miR-6873-5p
- hsa-miR-6880-3p
- hsa-miR-6884-5p
- hsa-miR-6889-5p
- hsa-miR-7108-5p
- hsa-miR-7155-3p
- hsa-miR-8089
- hsa-miR-877-5p
